Compound: PD227272
Species: Homo sapiens
Database: Probes & Drugs

Targets (8):
- CTDSP1 (CTD small phosphatase 1): biochemical pActivity 5.5
- KDM4E (lysine demethylase 4E): biochemical pActivity 4.85
- MAPT (microtubule associated protein tau): biochemical pActivity 4.4
- DUSP6 (dual specificity phosphatase 6): biochemical pActivity 4.1
- CASP6 (caspase 6): biochemical pActivity 5.15
- DUSP3 (dual specificity phosphatase 3): biochemical pActivity 5.52
- PTPN11 (protein tyrosine phosphatase non-receptor type 11): biochemical pActivity 5.82
- PTPN5 (protein tyrosine phosphatase non-receptor type 5): biochemical pActivity 5.4
